gcvB iModulon
Escherichia coli K-12 MG1655, iModulonDB, dataset modulome

Regulator: gcvB
Function: Amino acid transport
Category: Amino Acid Metabolism
Overlap with the known regulon: precision 17%, recall 26%
Method: independent component analysis of an RNA expression compendium
Expression variance explained: 0.75%

Member genes:
- fixX (b0044): putative ferredoxin FixX
- yadN (b0141): putative fimbrial protein YadN [Cell motility]
- yafU (b0218): putative inner membrane protein [Function unknown]
- yagL (b0278): CP4-6 prophage; resolvase-like catalytic domain-containing protein YagL [Replication, recombination and repair]
- yagM (b0279): protein YagM
- eaeH (b0297): putative porin domain-containing protein EaeH [Cell wall/membrane/envelope biogenesis]
- yaiS (b0364): putative deacetylase YaiS
- ylbH (b0499): putative RHS domain-containing protein YlbH [Cell wall/membrane/envelope biogenesis]
- ybbD (b0501): putative uncharacterized protein YbbD
- sfmA (b0530): putative fimbrial protein SfmA [Cell motility]
- sfmC (b0531): putative fimbrial chaperone SfmC [Cell motility]
- ybcK (b0544): DLP12 prophage; putative recombinase [Replication, recombination and repair]
- appY (b0564): DNA-binding transcriptional activator AppY [Transcription]
- ybfL (b0705): putative transposase YbfL [Replication, recombination and repair]
- ybfD (b0706): H repeat-associated putative transposase YbfD [Replication, recombination and repair]
- yccE (b1001): uncharacterized protein YccE
- ymfD (b1137): e14 prophage; putative SAM-dependent methyltransferase [Coenzyme transport and metabolism]
- iraM (b1160): anti-adaptor protein IraM, inhibitor of sigma(S) proteolysis [Transcription]
- hns (b1237): DNA-binding transcriptional dual regulator H-NS [Transcription]
- xisR (b1346): Rac prophage; excisionase [Function unknown]
- rcbA (b1347): Rac prophage; double-strand break reduction protein [Translation, ribosomal structure and biogenesis]
- ralR (b1348): endodeoxyribonuclease toxin RalR
- racC (b1351): protein RacC
- ydcD (b1457): uncharacterized protein YdcD
- yncI (b1459): putative transposase YncI [Replication, recombination and repair]
- ydcC (b1460): H repeat-associated putative transposase YdcC [Replication, recombination and repair]
- yddJ (b1470): pseudo
- yddK (b1471): leucine-rich repeat domain-containing protein YddK
- yddL (b1472): putative uncharacterized protein YddL
- safA (b1500): two-component system connector SafA
- ynfN (b1551): Qin prophage; protein YnfN
- dicB (b1575): cell division inhibition protein DicB
- ydjO (b1730): protein YdjO
- yegZ (b2083): phage protein D [Function unknown]
- yehA (b2108): putative fimbrial adhesin YehA [Cell motility]
- yehC (b2110): putative fimbrial chaperone YehC [Cell motility]
- yehD (b2111): putative fimbrial protein YehD [Cell motility]
- yfbL (b2271): putative peptidase YfbL [Function unknown]
- yfbN (b2273): uncharacterized protein YfbN
- yfdF (b2345): protein YfdF
- yfjJ (b2626): CP4-57 prophage; protein YfjJ [Function unknown]
- ypjB (b2649): DUF5508 domain-containing protein YpjB
- ypjC (b2650): DUF5507 domain-containing protein YpjC
- ygcG (b2778): protein YgcG [Function unknown]
- yqeH (b2846): putative LuxR family transcriptional regulator YqeH [Transcription]
- yqeJ (b2848): protein YqeJ
- yqeK (b2849): protein YqeK
- ygeF (b2850): protein YgeF
- ygeG (b2851): TPR repeat-containing putative chaperone YgeG [Function unknown]
- ygeH (b2852): putative transcriptional regulator YgeH [Transcription]
- ygeI (b2853): protein YgeI
- ygeK (b2855): pseudo
- ygeL (b2856): pseudo
- ygeN (b2858): putative type III secretion system protein
- ygiZ (b3027): DUF2645 domain-containing inner membrane protein YgiZ
- yhaB (b3120): protein YhaB
- yhaC (b3121): uncharacterized protein YhaC
- yraI (b3143): putative fimbrial chaperone YraI [Cell wall/membrane/envelope biogenesis]
- envR (b3264): DNA-binding transcriptional repressor EnvR [Transcription]
- yhhZ (b3442): putative endonuclease YhhZ [Function unknown]
- yrhA (b3443): pseudo
- yhhH (b3483): PF15631 family protein YhhH [Function unknown]
- yhiJ (b3488): DUF4049 domain-containing protein YhiJ [Function unknown]
- yhiS (b3504): putative uncharacterized protein YhiS
- yibG (b3596): tetratricopeptide-like domain-containing protein YibG [Function unknown]
- yigF (b3817): DUF2628 domain-containing protein YigF [Function unknown]
- yigG (b3818): inner membrane protein
- yiiE (b3889): putative DNA-binding transcriptional regulator YiiE
- arpA (b4017): regulator of acetyl CoA synthetase [Function unknown]
- yjbI (b4038): pentapeptide repeats-containing protein YjbI [Function unknown]
- yjbL (b4047): uncharacterized protein YjbL
- yjbM (b4048): uncharacterized protein YjbM [Function unknown]
- yjcF (b4066): pentapeptide repeat-containing protein YjcF [Function unknown]
- ytfI (b4215): protein YtfI
- yjgN (b4257): conserved inner membrane protein YjgN [Function unknown]
- hokA (b4455): small toxic polypeptide [Function unknown]
- ygaQ (b4462): putative uncharacterized protein YgaQ [Carbohydrate transport and metabolism]
- arpB (b4494): putative ankyrin repeat protein B, N-terminal fragment [Function unknown]
- yedN (b4495): putative type III secreted effector, N-terminal fragment [Function unknown]
- ybfQ (b4514): inactive transposase YbfQ [Replication, recombination and repair]
- yehK (b4541): uncharacterized protein YehK
- ykfM (b4586): uncharacterized protein YkfM
- ypaB (b4605): protein YpaB
- yrhD (b4612): uncharacterized protein YrhD
- yibV (b4615): PF15596 family protein YibV [Function unknown]
- yjbS (b4621): uncharacterized protein YjbS
- ytcA (b4622): putative lipoprotein YtcA [Function unknown]
- yibS (b4650): pseudo
- yhiL (b4660): putative uncharacterized protein YhiL [Function unknown]
- ylcJ (b4733): protein YlcJ
